positive regulation of aldosterone biosynthetic process
Homo sapiens, Gene Ontology annotations

Any process that activates or increases the frequency, rate or extent of the chemical reactions and pathways resulting in the formation of aldosterone.

Identifier: GO:0032349
Synonyms: up regulation of aldosterone biosynthetic process; up-regulation of aldosterone biosynthetic process; upregulation of aldosterone biosynthetic process
Parent terms: is a regulation of aldosterone biosynthetic process; is a positive regulation of steroid hormone biosynthetic process; is a positive regulation of alcohol biosynthetic process
Regulates: positively regulates aldosterone biosynthetic process
Aspect: biological process
Evidence codes: IDA direct assay; IEA electronic annotation

Genes annotated directly (3):
- BMP6 (bone morphogenetic protein 6): involved in, IDA PMID:16527843
- DAB2 (DAB adaptor protein 2): involved in, IEA
- WNT4 (Wnt family member 4): involved in, IDA PMID:16981135
